GO term: cleavage furrow formation
Species: Xenopus laevis
Database: Gene Ontology annotations
Description: Generation of the cleavage furrow, a shallow groove in the cell surface near the old metaphase plate that marks the site of cytokinesis. This process includes the recruitment and localized activation of signals such as RhoA at the site of the future furrow to ensure that furrowing initiates at the correct site in the cell.
Identifier: GO:0036089
Parent terms: is a cytokinetic process; is a plasma membrane invagination; part of cytoskeleton-dependent cytokinesis
Child terms with annotated genes: mitotic cleavage furrow formation (1)
Aspect: biological process
Evidence codes: ISS sequence or structural similarity

Genes annotated directly (3):
- aurkb.L (aurora kinase B L homeolog): acts upstream of or within, ISS
- snx33.S (sorting nexin 33 S homeolog): acts upstream of or within, ISS
- aurkb.S (aurora kinase B S homeolog): acts upstream of or within, ISS

Further genes annotated to more specific terms (1):
- plk1.S (polo like kinase 1 S homeolog)
